Organism: Homo sapiens
Source: Harmonizome dataset Pathway Commons Protein-Protein Interactions
Set type: interacting protein
Association: protein-protein associations from low-throughput or high-throughput protein-protein interaction data
Measurement: association by data aggregation

Genes (7):
- AP2A1 (adaptor related protein complex 2 subunit alpha 1)
- HAX1 (HCLS1 associated protein X-1)
- HNF4A (hepatocyte nuclear factor 4 alpha)
- LY6D (lymphocyte antigen 6 family member D)
- NR4A1 (nuclear receptor subfamily 4 group A member 1)
- ONECUT1 (one cut homeobox 1)
- UBC (ubiquitin C)

Gene set: ABCB11
ATP-binding cassette, sub-family B (MDR/TAP), member 11. The membrane-associated protein encoded by this gene is a member of the superfamily of ATP-binding cassette (ABC) transporters. ABC proteins transport various molecules across extra- and intra-cellular membranes. ABC genes are divided into seven distinct subfamilies (ABC1, MDR/TAP, MRP, ALD, OABP, GCN20, White). This protein is a member of the MDR/TAP subfamily. Members of the MDR/TAP subfamily are involved in multidrug resistance. The protein encoded by this gene is the major canalicular bile salt export pump in man. Mutations in this gene cause a form of progressive familial intrahepatic cholestases which are a group of inherited disorders with severe cholestatic liver disease from early infancy. [provided by RefSeq, Jul 2008] (NCBI Entrez Gene Database, 8647)
Link: http://www.ncbi.nlm.nih.gov/gene/8647
